Transcription factor: Cdx2 (caudal type homeobox 2)
Species: Mus musculus
Database: DoRothEA
Confidence scale: A (highest, curated) to E (lowest, predicted from motifs or co-expression)

Confidence A, positive mode of regulation (17):
Abcb1a, Abcb1b, Axin2, Cdh17, Cftr, Dsc2, Gucy2c, Klf4, Lct, Reg4, Sis, Slc15a1, Slc9a2, Slc9a3, Ugt1a10, Ugt1a8, Ugt1a9
